# alpha-Cell to beta-Cell Interconversion (Hypothesis)

Organism: Homo sapiens
Source: Enrichr library Elsevier Pathway Collection
Set type: genes taking part in a curated pathway
Resource: http://www.transgene.ru/disease-pathways/

Genes (20):
- ARX (aristaless related homeobox)
- CXCL12 (C-X-C motif chemokine ligand 12)
- E2F1 (E2F transcription factor 1)
- FOXA2 (forkhead box A2)
- GCG (glucagon)
- INS (insulin)
- MAF (MAF bZIP transcription factor)
- MAFB (MAF bZIP transcription factor B)
- MYT1 (myelin transcription factor 1)
- NEUROD1 (neuronal differentiation 1)
- NEUROG3 (neurogenin 3)
- NKX6-1 (NK6 homeobox 1)
- PAX4 (paired box 4)
- PAX6 (paired box 6)
- PCSK1 (proprotein convertase subtilisin/kexin type 1)
- PCSK2 (proprotein convertase subtilisin/kexin type 2)
- PDX1 (pancreatic and duodenal homeobox 1)
- POU3F4 (POU class 3 homeobox 4)
- PPY (pancreatic polypeptide)
- RB1 (RB transcriptional corepressor 1)
